Organism: Homo sapiens
Source: Enrichr library Rare Diseases GeneRIF Gene Lists
Set type: genes associated with a disease
Resource: https://www.ncbi.nlm.nih.gov/gene/about-generif

Genes (117):
MYH10 FLT3 WT1 RIT1 MIR142 FLT1 EZH2 MIR20A VEGFA TSLIG1 CBLB CBL KDM6A CD14 CSF3R JAK3 PDCD1LG2 MIR126 TET3 MIR17 BCL11A RRAS SPRED1 CXCL8 HRAS
PDGFRA CREBBP TET1 CDKN2B CALR NOD2 AKT1 PDGFRB PDCD1 PIK3CA TET2 DOK1 RUNX1 IGF2 RASA4 DEFA1 PIK3CD NOTCH2 SPECC1 U2AF1 KMT2A IDH2 SHOC2 TP73 BIRC5
DIDO1 STAT3 MIRLET7A1 TP53 MYC BCOR NPM1 TRIM33 CSF1R PTPN11 CD274 IL32 BRAF MEFV CSF2 JUN THBD CD33 DNMT3A NRAS KRAS CTLA4 SF3B1 BAP1 SETBP1
MIR183 BCORL1 BCR CCAT2 SIPA1 KDR ASXL1 NFE2 RASA1 DEFA3 SRSF2 SOS1 IDH1 H19 CREB1 PARP1 LIN28B USB1 GATA2 CDKN2A MIR10A NNAT MIR150 SUZ12 ETV6
PTEN STAT5A JAK2 NF1 ABL1 DOK2 TNF ETNK1 AKAP12 MTHFR MYO18A USP16 KLF1 ITGAX LYN IKZF1 KIT

Gene set: Myelodysplastic/myeloproliferative disease
